# antigen binding

Organism: Homo sapiens
Source: Gene Ontology annotations
Aspect: molecular function
Evidence codes: IBA biological aspect of ancestor; IDA direct assay; IEA electronic annotation; IMP mutant phenotype; IPI physical interaction; NAS non-traceable author statement; TAS traceable author statement

Binding to an antigen, any substance which is capable of inducing a specific immune response and of reacting with the products of that response, the specific antibody or specifically sensitized T-lymphocytes, or both. Binding may counteract the biological activity of the antigen. Antigen binding by an MHC protein complex allows the antigen to be displayed to a T cell or NK cell.

Genes annotated directly (75):
- IGHA2 (immunoglobulin heavy constant alpha 2 (A2m marker)): enables, TAS PMID:6421489; IBA
- IGHV3-48 (immunoglobulin heavy variable 3-48): enables, NAS PMID:6410398; IBA
- IGKV3-11 (immunoglobulin kappa variable 3-11): enables, NAS PMID:6440122
- IGHV1-2 (immunoglobulin heavy variable 1-2): enables, NAS PMID:2841108; NAS PMID:6815656; IBA
- IGKV1-17 (immunoglobulin kappa variable 1-17): enables, NAS PMID:4215718; NAS PMID:6410398
- IGLV1-44 (immunoglobulin lambda variable 1-44): enables, NAS PMID:2410269; NAS PMID:809332
- SPON2 (spondin 2): enables, IEA
- IGKV1-39 (immunoglobulin kappa variable 1-39): enables, NAS PMID:4097974; NAS PMID:5124396; NAS PMID:5447531; NAS PMID:6091049; 1 more
- IGLV2-23 (immunoglobulin lambda variable 2-23): enables, NAS PMID:5043326
- IGLV3-25 (immunoglobulin lambda variable 3-25): enables, NAS PMID:418804
- IGLV3-21 (immunoglobulin lambda variable 3-21): enables, NAS PMID:10510403; NAS PMID:4452363; NAS PMID:6780787
- IGKV4-1 (immunoglobulin kappa variable 4-1): enables, NAS PMID:2997712; NAS PMID:2997713; NAS PMID:50995
- IGHE (immunoglobulin heavy constant epsilon): enables, NAS PMID:6300763; IBA
- ABO (ABO, alpha 1-3-N-acetylgalactosaminyltransferase and alpha 1-3-galactosyltransferase): enables, IMP PMID:12198488
- LILRA1 (leukocyte immunoglobulin like receptor A1): enables, TAS PMID:9548455
- IGHV4-34 (immunoglobulin heavy variable 4-34): enables, NAS PMID:3922855; IBA
- IGLV1-47 (immunoglobulin lambda variable 1-47): enables, NAS PMID:5532227; NAS PMID:6407018
- IGLV3-19 (immunoglobulin lambda variable 3-19): enables, NAS PMID:4909564
- IGKC (immunoglobulin kappa constant): enables, NAS PMID:5489770; IBA
- IGLV2-11 (immunoglobulin lambda variable 2-11): enables, NAS PMID:102365; NAS PMID:113407; NAS PMID:118915; NAS PMID:6787031; 2 more
- LAG3 (lymphocyte activating 3): enables, TAS PMID:1692078
- IGHV1-46 (immunoglobulin heavy variable 1-46): enables, NAS PMID:3084950; NAS PMID:6298778; NAS PMID:7737190; IBA
- KIR2DL3 (killer cell immunoglobulin like receptor, two Ig domains and long cytoplasmic tail 3): enables, TAS PMID:9059894
- C4B (complement C4B (Chido/Rodgers blood group)): enables, IDA (occurs in symbiont cell surface) PMID:8538770
- IGLV3-1 (immunoglobulin lambda variable 3-1): enables, NAS PMID:3103603; NAS PMID:4435717; NAS PMID:4883841
- IGLV6-57 (immunoglobulin lambda variable 6-57): enables, NAS PMID:118171; NAS PMID:3923440; NAS PMID:4089539; NAS PMID:6797401
- IGKV3-20 (immunoglobulin kappa variable 3-20): enables, NAS PMID:2997711; NAS PMID:3086710; NAS PMID:3127527; NAS PMID:5027703; 2 more
- IGKV1-33 (immunoglobulin kappa variable 1-33): enables, NAS PMID:5028201; NAS PMID:818073
- SLAMF1 (signaling lymphocytic activation molecule family member 1): enables, TAS PMID:7617038
- IGKV3-15 (immunoglobulin kappa variable 3-15): enables, NAS PMID:3083417; NAS PMID:60899
- C3 (complement C3): enables, IDA PMID:3653927; IDA (part of opsonization; part of complement activation, classical pathway; occurs in symbiont cell surface) PMID:3897448; IDA (occurs in symbiont cell surface) PMID:6903192; IDA (part of complement activation, alternative pathway) PMID:8349625
- TSPAN4 (tetraspanin 4): enables, IDA (has input CD9; has input CD81) PMID:9360996
- IGHV3-30 (immunoglobulin heavy variable 3-30): enables, NAS PMID:107164; NAS PMID:4208843; NAS PMID:6774332; NAS PMID:826475; 1 more
- IGKV1D-39 (immunoglobulin kappa variable 1D-39): enables, NAS PMID:6091049
- IGHV3-33 (immunoglobulin heavy variable 3-33): enables, NAS PMID:420800; NAS PMID:6884994; IBA
- IGLV7-43 (immunoglobulin lambda variable 7-43): enables, NAS PMID:6091030
- IL7R (interleukin 7 receptor): enables, TAS PMID:9495344
- IGKV1D-12 (immunoglobulin kappa variable 1D-12): enables, NAS PMID:6778806
- IGHM (immunoglobulin heavy constant mu): enables, TAS PMID:6425189
- IGHA1 (immunoglobulin heavy constant alpha 1): enables, NAS PMID:107164; IBA
- IGLV1-40 (immunoglobulin lambda variable 1-40): enables, NAS PMID:4814727
- IGHV3-13 (immunoglobulin heavy variable 3-13): enables, NAS PMID:65324; IBA
- IGLV1-51 (immunoglobulin lambda variable 1-51): enables, NAS PMID:3929803; NAS PMID:4177823; NAS PMID:6095199; NAS PMID:6404900
- IGHV2-5 (immunoglobulin heavy variable 2-5): enables, NAS PMID:5264153; NAS PMID:6780622; IBA
- IGKV1-5 (immunoglobulin kappa variable 1-5): enables, NAS PMID:112021; NAS PMID:4216454; NAS PMID:5489770; NAS PMID:6779204
- IGKV2D-40 (immunoglobulin kappa variable 2D-40): enables, NAS PMID:5586923
- FCN2 (ficolin 2): enables, IDA PMID:8576206; IBA
- IGKV1D-33 (immunoglobulin kappa variable 1D-33): enables, NAS PMID:4435756; NAS PMID:4563064; NAS PMID:4709625; NAS PMID:4893682; 4 more
- IGKV1D-16 (immunoglobulin kappa variable 1D-16): enables, NAS PMID:6779204
- IGHV2-70 (immunoglobulin heavy variable 2-70): enables, NAS PMID:4742735; NAS PMID:5449120; NAS PMID:6089186; IBA
- IGKV2D-28 (immunoglobulin kappa variable 2D-28): enables, NAS PMID:4596149; NAS PMID:6325927; NAS PMID:821524
- IGHV3-9 (immunoglobulin heavy variable 3-9): enables, NAS PMID:114209; IBA
- IGHV3-23 (immunoglobulin heavy variable 3-23): enables, NAS PMID:409716; NAS PMID:4139708; NAS PMID:4522793; NAS PMID:6450418; 1 more
- ITGA4 (integrin subunit alpha 4): enables, IEA
- IGHG1 (immunoglobulin heavy constant gamma 1 (G1m marker)): enables, TAS PMID:6287432; IBA
- IGHV3-11 (immunoglobulin heavy variable 3-11): enables, NAS PMID:809331; IBA
- IGHV3-7 (immunoglobulin heavy variable 3-7): enables, NAS PMID:4522793; NAS PMID:4803843; NAS PMID:7737190; IBA
- IGLV2-14 (immunoglobulin lambda variable 2-14): enables, NAS PMID:3922791; NAS PMID:500108; NAS PMID:5087637
- IGLV3-27 (immunoglobulin lambda variable 3-27): enables, NAS PMID:5549568
- IGKV2-30 (immunoglobulin kappa variable 2-30): enables, NAS PMID:2997711
- IGHV3-53 (immunoglobulin heavy variable 3-53): enables, NAS PMID:416441; IBA
- C4A (complement C4A (Chido/Rodgers blood group)): enables, IDA (occurs in symbiont cell surface) PMID:8538770
- FCN3 (ficolin 3): enables, IDA PMID:22851708; IBA
- LILRA2 (leukocyte immunoglobulin like receptor A2): enables, TAS PMID:9548455
- IGHD (immunoglobulin heavy constant delta): enables, NAS PMID:6787589; IBA
- TOPORS (TOP1 binding arginine/serine rich protein, E3 ubiquitin ligase): enables, IPI with TP53 PMID:10415337
- JCHAIN (joining chain of multimeric IgA and IgM): enables, NAS PMID:2984306
- IGLV2-8 (immunoglobulin lambda variable 2-8): enables, NAS PMID:4415202; NAS PMID:5532228
- IGHV4-39 (immunoglobulin heavy variable 4-39): enables, NAS PMID:6806818; IBA
- IGHV4-59 (immunoglobulin heavy variable 4-59): enables, NAS PMID:407927; IBA
- IGLC1 (immunoglobulin lambda constant 1): enables, NAS PMID:4909564; IBA
- IGKV5-2 (immunoglobulin kappa variable 5-2): enables, NAS PMID:3925437
- IGHV1-69 (immunoglobulin heavy variable 1-69): enables, NAS PMID:5489771; NAS PMID:7028111; IBA
- IGKV1-16 (immunoglobulin kappa variable 1-16): enables, NAS PMID:3083240
- GP2 (glycoprotein 2): enables, IDA PMID:19907495; IEA

Genes annotated directly: enables, IBA (68):
IGHV3OR16-12, A0A0J9YWU9, IGHV1-3, IGHV4-30-2, A0A0J9YY99, FCN1, IGHV3OR15-7, IGHV6-1, IGHV3-66, IGHV1-45, IGHV3-30-3, IGHV3-49, IGHV3-74, IGHV3-72, IGHV1OR15-9, IGHV3-38-3, IGHV3-21, IGHV2-70D, IGHV4-30-4, IGHV5-51, IGHG2, IGHV3OR16-17, IGLC3, IGHV2OR16-5, IGHV4-38-2,
IGHV1-69D, IGHV3OR16-8, IGHV4-61, IGHV3-15, IGHV4-31, IGHV1-69-2, IGHV3-64, A0A0J9YW62, IGHV3OR16-9, IGHV3-64D, IGHV3OR16-13, IGHV4-28, IGHV1-38-4, IGHV3-35, IGHV1-58, IGLC6, LOC102724971, IGHV3OR16-10, IGHV1-8, IGHV3-43D, IGHV1-24, IGHG3, IGHG4, IGHV1OR21-1, IGHV3-20,
IGHV4-4, IGHV3-30-5, IGHV7-81, IGHV2-26, IGHV1OR15-1, IGHV3-16, IGHV5-10-1, IGLC2, IGHV3-43, IGHV8-51-1, IGHV1-18, IGHV4OR15-8, IGHV3-38, IGHV3-73, IGLL5, IGHV7-4-1, IGLC7, IGLL1

Complexes and other annotated entities (58):
- IgG2 - Ig lambda 7 immunoglobulin complex, constant regions: enables, NAS PMID:20176268
- IgD - Ig lambda 6 immunoglobulin complex, constant regions: enables, NAS PMID:20176268
- IgE - Ig lambda 1 immunoglobulin complex, constant regions: enables, NAS PMID:20176268
- IgG4 - Ig lambda 1 immunoglobulin complex, constant regions: enables, NAS PMID:20176268
- IgA1 - Ig lambda 7 immunoglobulin complex, constant regions: enables, NAS PMID:20176268
- IgM - Ig lambda 1 immunoglobulin complex, constant regions: enables, NAS PMID:20176268
- IgE - Ig lambda 2 immunoglobulin complex, constant regions: enables, NAS PMID:20176268
- IgG2 - Ig lambda 6 immunoglobulin complex, constant regions: enables, NAS PMID:20176268
- IgG3 - Ig lambda 6 immunoglobulin complex, constant regions: enables, NAS PMID:20176268
- IgG3 - Ig lambda 1 immunoglobulin complex, constant regions: enables, NAS PMID:20176268
- IgA2 - Ig lambda 6 immunoglobulin complex, constant regions: enables, NAS PMID:20176268
- Alpha-beta T cell receptor complex, TRBC1 variant: enables, NAS PMID:29789755
- IgG4 - Ig lambda 2 immunoglobulin complex, constant regions: enables, NAS PMID:20176268
- IgG1 - Ig lambda 3 immunoglobulin complex, constant regions: enables, NAS PMID:20176268
- IgD - Ig lambda 1 immunoglobulin complex, constant regions: enables, NAS PMID:20176268
- IgE - Ig kappa immunoglobulin complex, constant regions: enables, NAS PMID:20176268
- IgA1 - Ig lambda 3 immunoglobulin complex, constant regions: enables, NAS PMID:20176268
- IgG3 - Ig lambda 2 immunoglobulin complex, constant regions: enables, NAS PMID:20176268
- IgG1 - Ig lambda 7 immunoglobulin complex, constant regions: enables, NAS PMID:20176268
- IgM - Ig kappa immunoglobulin complex, constant regions: enables, NAS PMID:20176268
- IgG1 - Ig kappa immunoglobulin complex, constant regions: enables, IPI PMID:11498595
- IgA1 - Ig lambda 2 immunoglobulin complex, constant regions: enables, NAS PMID:20176268
- IgG3 - Ig kappa immunoglobulin complex, constant regions: enables, NAS PMID:20176268
- IgG4 - Ig kappa immunoglobulin complex, constant regions: enables, NAS PMID:20176268
- IgG2 - Ig lambda 1 immunoglobulin complex, constant regions: enables, NAS PMID:20176268
- IgA2 - Ig kappa immunoglobulin complex, constant regions: enables, NAS PMID:20176268
- IgA1 - Ig kappa immunoglobulin complex, constant regions: enables, NAS PMID:20176268
- IgD - Ig lambda 7 immunoglobulin complex, constant regions: enables, NAS PMID:20176268
- IgG4 - Ig lambda 3 immunoglobulin complex, constant regions: enables, NAS PMID:20176268
- IgG2 - Ig kappa immunoglobulin complex, constant regions: enables, NAS PMID:20176268
- IgA1 - Ig lambda 1 immunoglobulin complex, constant regions: enables, NAS PMID:20176268
- IgG3 - Ig lambda 7 immunoglobulin complex, constant regions: enables, NAS PMID:20176268
- IgG4 - Ig lambda 7 immunoglobulin complex, constant regions: enables, NAS PMID:20176268
- IgE - Ig lambda 6 immunoglobulin complex, constant regions: enables, NAS PMID:20176268
- IgA2 - Ig lambda 3 immunoglobulin complex, constant regions: enables, NAS PMID:20176268
- IgA2 - Ig lambda 1 immunoglobulin complex, constant regions: enables, NAS PMID:20176268
- IgG4 - Ig lambda 6 immunoglobulin complex, constant regions: enables, NAS PMID:20176268
- IgE - Ig lambda 3 immunoglobulin complex, constant regions: enables, NAS PMID:20176268
- IgG1 - Ig lambda 2 immunoglobulin complex, constant regions: enables, NAS PMID:20176268
- IgM - Ig lambda 2 immunoglobulin complex, constant regions: enables, NAS PMID:20176268
- IgM - Ig lambda 3 immunoglobulin complex, constant regions: enables, NAS PMID:20176268
- IgD - Ig lambda 2 immunoglobulin complex, constant regions: enables, NAS PMID:20176268
- IgM - Ig lambda 6 immunoglobulin complex, constant regions: enables, NAS PMID:20176268
- IgE - Ig lambda 7 immunoglobulin complex, constant regions: enables, NAS PMID:20176268
- IgA2 - Ig lambda 2 immunoglobulin complex, constant regions: enables, NAS PMID:20176268
- Gamma-delta T cell receptor complex, TRGC1 variant: enables, NAS PMID:30976362
- IgA2 - Ig lambda 7 immunoglobulin complex, constant regions: enables, NAS PMID:20176268
- IgD - Ig kappa immunoglobulin complex, constant regions: enables, NAS PMID:20176268
- IgA1 - Ig lambda 6 immunoglobulin complex, constant regions: enables, NAS PMID:20176268
- IgG1 - Ig lambda 6 immunoglobulin complex, constant regions: enables, NAS PMID:20176268
- IgM - Ig lambda 7 immunoglobulin complex, constant regions: enables, NAS PMID:20176268
- Gamma-delta T cell receptor complex, TRGC2 variant: enables, NAS PMID:30976362
- IgG2 - Ig lambda 2 immunoglobulin complex, constant regions: enables, NAS PMID:20176268
- IgG2 - Ig lambda 3 immunoglobulin complex, constant regions: enables, NAS PMID:20176268
- IgD - Ig lambda 3 immunoglobulin complex, constant regions: enables, NAS PMID:20176268
- Alpha-beta T cell receptor complex, TRBC2 variant: enables, NAS PMID:29789755
- IgG3 - Ig lambda 3 immunoglobulin complex, constant regions: enables, NAS PMID:20176268
- IgG1 - Ig lambda 1 immunoglobulin complex, constant regions: enables, NAS PMID:20176268

Further genes annotated to more specific terms (58):
B2M CD1A CD1B CD1C CD1D CD1E CD209 CLEC4M DHCR24 EP400 HLA-A HLA-B HLA-C HLA-DMA HLA-DMB HLA-DOA HLA-DOB HLA-DPA1 HLA-DPB1 HLA-DQA1 HLA-DQA2 HLA-DQB1 HLA-DQB2 HLA-DRA HLA-DRB1
HLA-DRB3 HLA-DRB4 HLA-DRB5 HLA-E HLA-F HLA-G HLA-H KLRC2 KLRD1 LCK MAML1 PLG PPP2R1A PSAP SIRPA SLC7A5 SLC7A8 SLC7A9 TAP1 TAP2 TAPBP TRAV12-1 TRAV12-2 TRAV12-3 TRAV19
TRAV23DV6 TRAV29DV5 TRAV8-4 TRBV12-3 TRBV28 TRBV7-9 TRGV3 TRGV9

Identifier: GO:0003823
Parent terms: is a binding
Child terms with annotated genes: lipid antigen binding (6); peptide antigen binding (45); protein antigen binding (8)
